# transcription factor activity, RNA polymerase II core promoter proximal region sequence-specific binding (GO:0000982)

Organism: Caenorhabditis elegans
Source: WormEnrichr library GO Molecular Function 2018
Set type: genes annotated to a Gene Ontology molecular function

Genes (43):
atf-2, atf-8, blmp-1, camt-1, cec-10, ceh-21, ceh-38, ceh-39, ceh-48, ceh-49, ces-2, egl-18, egl-5, elt-1, elt-2, elt-3, elt-4, elt-6, elt-7, end-1, end-3, fos-1, hlh-25, hlh-27, jmjd-2,
lag-1, lin-22, lin-35, mog-7, mxl-1, mxl-3, nfx-1, nhr-6, pros-1, sam-10, unc-120, unc-3, unc-30, zip-11, zip-6, zip-7, ztf-11, ztf-17
